Organism: Homo sapiens
Source: Blood transcription modules (Li and others, 2014)

Genes (12):
- BIRC3 (baculoviral IAP repeat containing 3)
- C1QC (complement C1q C chain)
- C2 (complement C2)
- CD38 (CD38 molecule)
- DDX60 (DExD/H-box helicase 60)
- IFIH1 (interferon induced with helicase C domain 1)
- IGKC (immunoglobulin kappa constant)
- IRF7 (interferon regulatory factor 7)
- PLSCR1 (phospholipid scramblase 1)
- RIGI (RNA sensor RIG-I)
- RSAD2 (radical S-adenosyl methionine domain containing 2)
- SERPING1 (serpin family G member 1)

Module: activated dendritic cells (M67)
